Compounds and their targets, Probes & Drugs
Organism: Homo sapiens

SULFIRAM: FBP1 (covalent)
PD168639: FBP1 (covalent)
PD168640: FBP1 (covalent)
PD168642: FBP1 (covalent)
PD168644: FBP1 (covalent)
PD168645: FBP1 (covalent)
PD168646: FBP1 (covalent)
PD168648: FBP1 (covalent)
PD168649: FBP1 (covalent)
PD168650: FBP1 (covalent)
PD168651: FBP1 (covalent)
PD168652: FBP1 (covalent)
PD168655: FBP1 (covalent)
PD168656: FBP1 (covalent)
PD168657: FBP1 (covalent)
PD168660: FBP1 (covalent)
PD234622: FBP1 (covalent)
PD234802: FBP1 (covalent; biochemical pActivity 4.79)
PD168654: FBP1 (covalent; biochemical pActivity 4.91)
PD234832: FBP1 (covalent; biochemical pActivity 5.06)
PD168627: FBP1 (covalent; biochemical pActivity 5.09)
PD168662: FBP1 (covalent; biochemical pActivity 5.12)
PD168628: FBP1 (covalent; biochemical pActivity 5.15)
PD168666: FBP1 (covalent; biochemical pActivity 5.18); REP (biochemical pActivity 5.9)
PD168169: FBP1 (covalent; biochemical pActivity 5.27)
PD168623: FBP1 (covalent; biochemical pActivity 5.27)
PD168664: FBP1 (covalent; biochemical pActivity 5.35)
PD234842: FBP1 (covalent; biochemical pActivity 5.38)
PD168663: FBP1 (covalent; biochemical pActivity 5.42)
PD234976: FBP1 (covalent; biochemical pActivity 5.44)
(2-NITROVINYL)BENZENE: FBP1 (covalent; biochemical pActivity 5.46); RORC (biochemical pActivity 4.45); LEF (biochemical pActivity 5.4)
PD234981: FBP1 (covalent; biochemical pActivity 5.47)
PD168659: FBP1 (covalent; biochemical pActivity 5.48)
PD168626: FBP1 (covalent; biochemical pActivity 5.51)
PD168634: FBP1 (covalent; biochemical pActivity 5.54)
PD168629: FBP1 (covalent; biochemical pActivity 5.57)
PD168671: FBP1 (covalent; biochemical pActivity 5.57)
PD168665: FBP1 (covalent; biochemical pActivity 5.6)
PD168669: FBP1 (covalent; biochemical pActivity 5.65)
PD168670: FBP1 (covalent; biochemical pActivity 5.66)
